Disease: Idiopathic Juxtafoveal Retinal Telangiectasia
Species: Rattus norvegicus
Database: Rat Genome Database disease ontology annotations
Identifier: DOID:9007488
Parent terms: is a retinal telangiectasia
Evidence codes: IAGP association of genotype and phenotype

Genes annotated directly (2):
- Crb1<m1>: IAGP PMID:25878282
- Crb1 (crumbs cell polarity complex component 1): IAGP PMID:25878282
